microRNA set: spermine biosynthetic process (GO:0006597)
Species: Mus musculus
Database: miEAA, GO Annotations indirect mature

microRNAs (5):
- mmu-miR-1955-3p
- mmu-miR-709
- mmu-miR-871-5p
- mmu-miR-344f-3p
- mmu-miR-409-3p
